GO term: respiratory chain complex II (succinate dehydrogenase)
Species: Sus scrofa
Database: Gene Ontology annotations
Description: A part of the respiratory chain, containing the four polypeptide subunits of succinate dehydrogenase, flavin-adenine dinucleotide and iron-sulfur. Catalyzes the oxidation of succinate by ubiquinone. Connects the TCA cycle with the respiratory chain.
Identifier: GO:0045273
Parent terms: is a membrane protein complex; is a respiratory chain complex; is a oxidoreductase complex
Aspect: cellular component
Evidence codes: IBA biological aspect of ancestor; IDA direct assay; IEA electronic annotation

Genes annotated directly (5):
- A0A8W4FNI8: part of, IBA; IEA
- SDHA (succinate dehydrogenase complex flavoprotein subunit A): part of, IDA PMID:15989954; IDA PMID:17480203; IBA; IEA
- SDHB (succinate dehydrogenase complex iron sulfur subunit B): part of, IDA PMID:15989954; IDA PMID:17480203
- SDHC (succinate dehydrogenase complex subunit C): part of, IDA PMID:17480203; IBA; IEA
- SDHD (succinate dehydrogenase complex subunit D): part of, IDA PMID:15989954; IBA; IEA
